Non-motor myosins (MYO-NM)
Drosophila melanogaster, FlyBase gene groups

Identifier: FBgg0001611
Parent terms: subgroup of Myosins (MYO); subgroup of Pseudoenzymes (PSENZ)

Members (2):
- dachs (dachs)
- Mhcl (Myosin heavy chain-like)
